ZNF558 (zinc finger protein 558)
Homo sapiens, ChEA3, GTEx co-expression library

Content: the 300 genes whose expression follows the factor's most closely across GTEx samples

Co-expressed genes (300):
HP1BP3, PRP4K, NPHP3, ZNF354B, ZNF514, GATAD1, TIAL1, CTDSP2, SIX5, NFATC4, FHIP2B, WDR27, PAXBP1, CLK1, NOL8, CGGBP1, CCNL2, NEK9, RBM6, MSANTD2, AHSA2P, RBM39, CREBZF, GFOD3P, SRSF4,
RYK, MAML1, ATP6V1F, ZFP62, THOC2, TRMT10B, DM1-AS, ZNF343, TTC14, SRSF1, RAD52, ANKRD49, DIDO1, ZNF577, MPHOSPH8, CLK2, SMAD4, N4BP2L2, FNBP4, RPL5, WDR6, RBM5, PRPF3, ZBED5, KHNYN,
ANAPC4, BMP1, ACIN1, PNISR, PCID2, DDX39B, UBE2G2, ZC3H11A, SRSF7, KAT2A, POLR2H, ZNF665, ZNF12, TTC17, HEMK1, OGT, ANKRD10, SPICE1, ZBTB26, CDK13, DCAF17, NSMCE4A, TIA1, ICE2, PAN2,
CCDC14, EVC2, ZBTB1, DVL3, E2F5, VPS54, RPL17, FIBP, ZNF384, EBF4, OFD1, FAM193B, ZNF140, SMAD5, ZNF783, TTC28-AS1, WDR11, PTAR1, ZNF347, SF3B1, HDAC7, ZNF841, U2SURP, NIPBL, TAF1,
NXF1, TXLNA, RBM19, PAWR, FUBP1, ZNF496, ZCCHC8, UHRF2, ATP6V0C, CALCOCO1, PARP16, ZNF83, SETD5, CEP44, HNRNPH3, EOLA2-DT, METTL17, INPPL1, ALG13, ZNF280D, GTF2IRD2B, ASXL1, COMMD9, CEP95, MRPL28,
SRRM2, MED12, EEF1D, EIPR1, INPP5B, INTS3, PPP6R3, DPH7, WDR19, KHDC4, SDHAP1, METTL3, WDR73, SRRM1, EIF3E, ZMYM1, ATF4, RBMX, PHC3, ANKRA2, UBE2M, PHF3, SENP6, RPL10A, RPL7,
STAT6, SREK1, MICA, PRPF39, CMC2, TSHZ3, TRMT13, ZNF655, ZKSCAN8, NUMA1, SLC4A1AP, ZNF234, NAA38, RBPMS, TTC23, CDK5, RNF217, ZNF300, THUMPD1, TARDBP, GET3, RPL23, CCNT2, DMTF1, SOS1,
ARGLU1, LANCL2, MEIS1, DNAJC7, HNRNPH1, FUNDC1, ZNF662, PNN, TNRC18, ENGASE, ZNF202, DDA1, RPL14, ZNF397, SRSF6, ZFAND1, ZFC3H1, TULP3, RPS3A, RPS27A, IRF3, APOO, SON, BTBD9, ZNF559,
WDR33, SNHG7, ZNF160, IKBKB, ADAMTS9-AS2, PLEKHB2, SNX33, YWHAE, CPSF6, MUS81, EIF2D, ZCCHC17, NACC1, ZNF345, DTWD1, UROS, CCDC50, METTL25B, ZKSCAN3, RPS27, LATS1, GABARAPL2, TTC1, WWTR1, DVL2,
NEAT1, ZNF471, STX16, DTD1, STK32C, SRSF11, BOC, STK3, CTPS2, TOP3B, INTS11, NSUN5P1, SNU13, THBS3, RPL6, RPL22, ABL1, ZNF512, RPL24, ZRANB2, NUPR1, CEP290, KLF3-AS1, STON1, MED23,
CCAR1, RPS16, SUMO3, WSB2, EVI5L, TRIM4, ADAM33, TAS2R5, RPL35A, ANKHD1, NUP160, SLC12A4, TAF1C, MLH3, PPP2CA, POLI, ETAA1, COMMD6, PAPOLA, AUP1, ZNF503, ING5, SCMH1, PINK1, TMCO4,
TBC1D2B, LSM14A, ADORA1, NOP53, BCLAF1, RBX1, NDUFS3, KATNB1, SMC5, C1S, RPS15A, TRPM7, TXNL4A, STOML1, CTBP2, GHITM, USP40, FBXL12, SYTL4, ATP6V1B2, DYNLL2, MDM4, PTRHD1, ZNF765, SPIDR
